Organism: Homo sapiens
Source: DSigDB
Evidence: text mining of abstracts

Genes named with it (1):
- PDE4A (phosphodiesterase 4A): PMID 21424298, 21034834, 21034834, 21270457, 21270457, 19852069

Compound: (R)-(-)-Rolipram
